kinesin binding
Mus musculus, Gene Ontology annotations

Interacting selectively and non-covalently and stoichiometrically with kinesin, a member of a superfamily of microtubule-based motor proteins that perform force-generating tasks such as organelle transport and chromosome segregation.

Identifier: GO:0019894
Parent terms: is a cytoskeletal protein binding
Aspect: molecular function
Evidence codes: IBA biological aspect of ancestor; IDA direct assay; IEA electronic annotation; IPI physical interaction; ISO sequence orthology; TAS traceable author statement

Genes annotated directly (21):
- Cimap3 (ciliary microtubule associated protein 3): enables, IPI with UniProtKB:Q9Y496 PMID:20643351; IEA; ISO
- Crocc (ciliary rootlet coiled-coil, rootletin): enables, IPI with PR:O88447 (has input PR:O88447) PMID:16018997; IPI with PR:O88448 (has input PR:O88448) PMID:16018997; IPI with Klc3 (has input Klc3) PMID:16018997
- Ift88 (intraflagellar transport 88): enables, IPI with Kif17 (occurs in retina; has input Kif17) PMID:19384852; IBA
- Jakmip1 (janus kinase and microtubule interacting protein 1): enables, IPI with PR:O88447 (has input PR:O88447) PMID:17532644
- Kcnc1 (potassium voltage gated channel, Shaw-related subfamily, member 1): enables, IDA PMID:21106837
- Kif5a (kinesin family member 5A): enables, IPI with Fmr1 PMID:18539120
- Klc1 (kinesin light chain 1): enables, IBA
- Klc2 (kinesin light chain 2): enables, IPI with UniProtKB:O70402 PMID:9624122; IPI with Kif5b PMID:9624122; IBA
- Klc3 (kinesin light chain 3): enables, IDA PMID:11319135; IBA
- Klc4 (kinesin light chain 4): enables, IBA
- Ktn1 (kinectin 1): enables, TAS PMID:11486041; IEA
- Map7d2 (MAP7 domain containing 2): enables, IDA PMID:30784582; ISO; IEA
- Mapk8ip1 (mitogen-activated protein kinase 8 interacting protein 1): enables, IPI with UniProtKB:O88446 PMID:11238452; IEA; ISO
- Mapk8ip2 (mitogen-activated protein kinase 8 interacting protein 2): enables, IPI with UniProtKB:O88447 PMID:11238452
- Mapk8ip3 (mitogen-activated protein kinase 8 interacting protein 3): enables, IPI with UniProtKB:O88447 PMID:10629060; IDA PMID:25944905; IBA; IEA
- Plekhm2 (pleckstrin homology and RUN domain containing M2): enables, IBA; ISO
- Shtn1 (shootin 1): enables, IPI with Kif20b PMID:23864681
- Spag9 (sperm associated antigen 9): enables, IDA PMID:15767678; IBA; IEA
- Sptbn5 (spectrin beta, non-erythrocytic 5): enables, IEA; ISO PMID:23704327
- Tor1a (torsin family 1, member A (torsin A)): enables, IBA; ISO; IEA
- Tor1b (torsin family 1, member B): enables, IBA

Genes annotated directly: enables, IEA; ISO (10):
Atcay, Actb, Nek6, Sack1d, Kifbp, Kifap3, Ap1g1, Kif18b, Arhgef10, Ttbk2

Genes annotated directly: enables, ISO (16):
- Daxx (Fas death domain-associated protein)
- Kif3a (kinesin family member 3A)
- Dcdc2a (doublecortin domain containing 2a)
- Kpnb1 (karyopherin subunit beta 1)
- Nup62 (nucleoporin 62)
- Lrp8 (low density lipoprotein receptor-related protein 8, apolipoprotein e receptor)
- Dlg1 (discs large MAGUK scaffold protein 1)
- Trak2 (trafficking protein, kinesin binding 2)
- Kif3c (kinesin family member 3C)
- Magi2 (membrane associated guanylate kinase, WW and PDZ domain containing 2)
- Snca (synuclein, alpha)
- Rab29 (RAB29, member RAS oncogene family)
- Prc1 (protein regulator of cytokinesis 1)
- Mapk8 (mitogen-activated protein kinase 8)
- Dlg4 (discs large MAGUK scaffold protein 4)
- Clstn1 (calsyntenin 1)

Genes annotated directly: enables, ISO; IEA (5):
- Ap1ar (adaptor-related protein complex 1 associated regulatory protein)
- Dcp1a (decapping mRNA 1A)
- Disc1 (disrupted in schizophrenia 1)
- Kcna2 (potassium voltage-gated channel, shaker-related subfamily, member 2)
- Stau2 (staufen double-stranded RNA binding protein 2)
